# tyrosine-based site-specific recombinase activity

Organism: Pseudomonas aeruginosa PAO1
Source: Gene Ontology annotations
Aspect: molecular function
Evidence codes: IBA biological aspect of ancestor; IEA electronic annotation

Catalysis of the formation of new phosphodiester bonds between a pair of short, unique DNA target sequences; occurs through a phosphotyrosyl intermediate in which the target sequence is first cleaved by the nucleophilic attack by a tyrosine in the active site.

Genes annotated directly (3):
- sss (site-specific tyrosine recombinase XerC): enables, IBA; IEA
- PA0728 (bacteriophage integrase): enables, IEA
- xerD (site-specific tyrosine recombinase XerD): enables, IBA; IEA

Identifier: GO:0009037
Synonyms: site-specific tyrosine recombinase activity
Parent terms: is a site-specific recombinase activity
